snpc-4 (snRNA-activating protein complex subunit 4 homolog) (part 1 of 4)
Caenorhabditis elegans, GTRD 18.06

Method: at least one ChIP-seq meta-cluster of the factor in the promoter, -1000 to +100 bp from the transcription start site

Bound genes (11615):
21ur-1 21ur-10 21ur-100 21ur-1000 21ur-10001 21ur-10003 21ur-10005 21ur-10012 21ur-10017 21ur-10018 21ur-10022 21ur-10027 21ur-10033 21ur-10034 21ur-10035 21ur-10039 21ur-10042 21ur-10045 21ur-10051 21ur-10053 21ur-10059 21ur-1006 21ur-10060 21ur-10062 21ur-10063
21ur-10064 21ur-10067 21ur-10070 21ur-10071 21ur-10073 21ur-10075 21ur-10079 21ur-10081 21ur-10083 21ur-10084 21ur-10087 21ur-1009 21ur-10094 21ur-10095 21ur-1010 21ur-10103 21ur-10112 21ur-10115 21ur-10118 21ur-10122 21ur-10123 21ur-10126 21ur-1013 21ur-10134 21ur-10135
21ur-10136 21ur-10140 21ur-10141 21ur-10144 21ur-10148 21ur-10151 21ur-10153 21ur-10154 21ur-10155 21ur-10156 21ur-10157 21ur-10160 21ur-10162 21ur-10166 21ur-1017 21ur-10170 21ur-10173 21ur-10176 21ur-10179 21ur-1018 21ur-10180 21ur-10181 21ur-10186 21ur-10188 21ur-10190
21ur-10199 21ur-102 21ur-1020 21ur-10204 21ur-10205 21ur-10206 21ur-10207 21ur-1021 21ur-10212 21ur-10214 21ur-10216 21ur-10217 21ur-10220 21ur-10222 21ur-10224 21ur-10225 21ur-10226 21ur-10232 21ur-10234 21ur-1024 21ur-10241 21ur-10243 21ur-10244 21ur-10245 21ur-10248
21ur-10250 21ur-10256 21ur-10258 21ur-10260 21ur-10265 21ur-10271 21ur-10274 21ur-10279 21ur-10282 21ur-10285 21ur-10291 21ur-10293 21ur-10294 21ur-10295 21ur-10296 21ur-10298 21ur-10299 21ur-10301 21ur-10302 21ur-10304 21ur-10307 21ur-10317 21ur-10318 21ur-10319 21ur-10321
21ur-10322 21ur-10326 21ur-10333 21ur-10334 21ur-10336 21ur-10343 21ur-10345 21ur-10349 21ur-10350 21ur-10356 21ur-1036 21ur-10363 21ur-10364 21ur-10365 21ur-10366 21ur-1037 21ur-10375 21ur-10377 21ur-1038 21ur-10380 21ur-10381 21ur-10385 21ur-1039 21ur-104 21ur-10401
21ur-10410 21ur-10413 21ur-10414 21ur-10415 21ur-10418 21ur-10420 21ur-10425 21ur-10427 21ur-10429 21ur-10430 21ur-10432 21ur-10433 21ur-10436 21ur-10441 21ur-10442 21ur-10444 21ur-10445 21ur-10459 21ur-10463 21ur-10466 21ur-10470 21ur-10476 21ur-10485 21ur-10487 21ur-10489
21ur-1049 21ur-10491 21ur-10496 21ur-10497 21ur-10498 21ur-10500 21ur-10502 21ur-10503 21ur-10505 21ur-1051 21ur-10510 21ur-10513 21ur-10518 21ur-10522 21ur-10524 21ur-10525 21ur-10527 21ur-10529 21ur-10532 21ur-1054 21ur-10542 21ur-10543 21ur-10545 21ur-10547 21ur-10548
21ur-10549 21ur-1055 21ur-10550 21ur-10552 21ur-10556 21ur-10558 21ur-10560 21ur-10564 21ur-10567 21ur-10568 21ur-1057 21ur-10571 21ur-10572 21ur-10573 21ur-10574 21ur-10577 21ur-1058 21ur-10581 21ur-10589 21ur-1059 21ur-10591 21ur-10594 21ur-10595 21ur-10598 21ur-106
21ur-10600 21ur-10605 21ur-1061 21ur-10615 21ur-10616 21ur-10617 21ur-10618 21ur-10619 21ur-10620 21ur-10625 21ur-10626 21ur-10628 21ur-10629 21ur-10633 21ur-10635 21ur-10637 21ur-10639 21ur-10641 21ur-10643 21ur-10645 21ur-10646 21ur-10649 21ur-1065 21ur-10652 21ur-10659
21ur-1066 21ur-10660 21ur-10667 21ur-10669 21ur-10671 21ur-10674 21ur-10676 21ur-1068 21ur-10683 21ur-10688 21ur-10689 21ur-10690 21ur-10692 21ur-10697 21ur-10698 21ur-10701 21ur-10708 21ur-10710 21ur-10714 21ur-1072 21ur-10721 21ur-10728 21ur-1073 21ur-10732 21ur-10734
21ur-10735 21ur-10737 21ur-1074 21ur-10740 21ur-10746 21ur-10747 21ur-10748 21ur-10750 21ur-10751 21ur-10752 21ur-10754 21ur-10760 21ur-10761 21ur-10762 21ur-10764 21ur-10765 21ur-10769 21ur-1077 21ur-10771 21ur-10774 21ur-10780 21ur-10782 21ur-10784 21ur-10789 21ur-1079
21ur-10791 21ur-10794 21ur-10798 21ur-108 21ur-10800 21ur-10802 21ur-10803 21ur-10807 21ur-10808 21ur-1081 21ur-10810 21ur-10814 21ur-10815 21ur-10817 21ur-10819 21ur-10825 21ur-10826 21ur-10827 21ur-10829 21ur-10831 21ur-10832 21ur-10834 21ur-10835 21ur-10837 21ur-10838
21ur-10839 21ur-10840 21ur-10844 21ur-10848 21ur-10850 21ur-10851 21ur-10852 21ur-10853 21ur-10854 21ur-10855 21ur-10859 21ur-1086 21ur-10860 21ur-10861 21ur-10864 21ur-10866 21ur-10870 21ur-10873 21ur-10876 21ur-1088 21ur-10881 21ur-10886 21ur-10888 21ur-1089 21ur-10890
21ur-10892 21ur-10896 21ur-10897 21ur-10899 21ur-109 21ur-1090 21ur-10902 21ur-10903 21ur-10907 21ur-10910 21ur-10913 21ur-10917 21ur-10919 21ur-10924 21ur-10926 21ur-10927 21ur-10929 21ur-1093 21ur-10930 21ur-10934 21ur-10935 21ur-10936 21ur-1094 21ur-10940 21ur-10941
21ur-10947 21ur-10948 21ur-10949 21ur-10953 21ur-10957 21ur-10958 21ur-10962 21ur-10963 21ur-10964 21ur-10965 21ur-10969 21ur-1097 21ur-10972 21ur-1098 21ur-10981 21ur-10988 21ur-1099 21ur-10990 21ur-10995 21ur-10996 21ur-110 21ur-1100 21ur-11000 21ur-11005 21ur-11006
21ur-11009 21ur-11010 21ur-11012 21ur-11013 21ur-11015 21ur-1102 21ur-11020 21ur-11021 21ur-11023 21ur-11025 21ur-11028 21ur-11031 21ur-11032 21ur-11033 21ur-11035 21ur-11036 21ur-11039 21ur-1104 21ur-11040 21ur-11043 21ur-11044 21ur-11046 21ur-11047 21ur-11049 21ur-11050
21ur-11051 21ur-11054 21ur-11061 21ur-11064 21ur-11068 21ur-11075 21ur-11076 21ur-11081 21ur-11086 21ur-1109 21ur-11090 21ur-11093 21ur-11094 21ur-111 21ur-1110 21ur-11106 21ur-11107 21ur-11108 21ur-11109 21ur-11113 21ur-11137 21ur-11139 21ur-11140 21ur-11143 21ur-11145
21ur-11147 21ur-11148 21ur-11149 21ur-11150 21ur-11155 21ur-1116 21ur-11160 21ur-11161 21ur-11162 21ur-11164 21ur-11166 21ur-11168 21ur-11169 21ur-1117 21ur-11171 21ur-11175 21ur-11177 21ur-11179 21ur-1118 21ur-11180 21ur-11181 21ur-11187 21ur-11188 21ur-11189 21ur-1119
21ur-11192 21ur-11195 21ur-11198 21ur-11199 21ur-1120 21ur-11203 21ur-11207 21ur-11211 21ur-11212 21ur-11213 21ur-11215 21ur-11219 21ur-1122 21ur-11220 21ur-11222 21ur-11224 21ur-11226 21ur-11227 21ur-11232 21ur-11233 21ur-11234 21ur-11236 21ur-11245 21ur-11248 21ur-11252
21ur-11253 21ur-11255 21ur-11256 21ur-11258 21ur-11259 21ur-11260 21ur-11261 21ur-11262 21ur-11265 21ur-1127 21ur-11270 21ur-11272 21ur-11275 21ur-11277 21ur-11280 21ur-11281 21ur-11282 21ur-11285 21ur-11286 21ur-11287 21ur-11289 21ur-1129 21ur-11290 21ur-11291 21ur-11292
21ur-11293 21ur-1130 21ur-11300 21ur-11304 21ur-11305 21ur-11306 21ur-11308 21ur-11309 21ur-11313 21ur-11315 21ur-11316 21ur-11317 21ur-11319 21ur-11323 21ur-11325 21ur-11327 21ur-11330 21ur-11331 21ur-11334 21ur-11340 21ur-11342 21ur-1135 21ur-11354 21ur-11355 21ur-11359
21ur-11362 21ur-11364 21ur-11365 21ur-11374 21ur-11377 21ur-11378 21ur-1138 21ur-11384 21ur-11385 21ur-11387 21ur-1139 21ur-11390 21ur-11393 21ur-1140 21ur-11400 21ur-11402 21ur-11406 21ur-11408 21ur-11410 21ur-11412 21ur-11415 21ur-11424 21ur-11427 21ur-11431 21ur-11432
21ur-11433 21ur-11436 21ur-11440 21ur-11445 21ur-1145 21ur-11451 21ur-11452 21ur-11454 21ur-11455 21ur-11460 21ur-11463 21ur-11464 21ur-11470 21ur-11475 21ur-11479 21ur-11483 21ur-11488 21ur-11491 21ur-11493 21ur-11494 21ur-11495 21ur-11497 21ur-11499 21ur-115 21ur-1150
21ur-11502 21ur-11504 21ur-1151 21ur-11511 21ur-11515 21ur-11517 21ur-1152 21ur-11520 21ur-11521 21ur-11526 21ur-11527 21ur-11529 21ur-1153 21ur-11531 21ur-11532 21ur-11534 21ur-11535 21ur-11538 21ur-1154 21ur-11543 21ur-11547 21ur-11555 21ur-11556 21ur-11562 21ur-11563
21ur-11570 21ur-11571 21ur-11573 21ur-11574 21ur-11575 21ur-11580 21ur-11583 21ur-11589 21ur-11590 21ur-11592 21ur-11593 21ur-11595 21ur-11598 21ur-11599 21ur-1160 21ur-11600 21ur-11601 21ur-11609 21ur-11612 21ur-11615 21ur-1162 21ur-11625 21ur-11626 21ur-11628 21ur-11631
21ur-11634 21ur-11635 21ur-1164 21ur-11645 21ur-1166 21ur-11661 21ur-11662 21ur-11666 21ur-11667 21ur-11671 21ur-11672 21ur-11676 21ur-1168 21ur-11685 21ur-11686 21ur-11687 21ur-11691 21ur-11693 21ur-11695 21ur-11697 21ur-1170 21ur-11700 21ur-11704 21ur-11705 21ur-11709
21ur-1171 21ur-11711 21ur-11712 21ur-11713 21ur-11715 21ur-11716 21ur-11719 21ur-11721 21ur-11724 21ur-11727 21ur-11731 21ur-11737 21ur-11747 21ur-1175 21ur-11756 21ur-11758 21ur-1176 21ur-11760 21ur-11763 21ur-11769 21ur-1177 21ur-11772 21ur-11773 21ur-11775 21ur-11776
21ur-11779 21ur-1178 21ur-11780 21ur-11783 21ur-11787 21ur-11790 21ur-11791 21ur-11793 21ur-11797 21ur-11800 21ur-11804 21ur-11805 21ur-11806 21ur-11807 21ur-11812 21ur-11813 21ur-11819 21ur-1182 21ur-11825 21ur-1183 21ur-11831 21ur-11833 21ur-11836 21ur-11838 21ur-11839
21ur-11847 21ur-11848 21ur-11851 21ur-11852 21ur-1186 21ur-11861 21ur-11862 21ur-11863 21ur-11864 21ur-11866 21ur-11868 21ur-11869 21ur-1187 21ur-11871 21ur-11874 21ur-11875 21ur-11878 21ur-1188 21ur-11880 21ur-11882 21ur-11883 21ur-11885 21ur-11887 21ur-11888 21ur-11889
21ur-1189 21ur-11894 21ur-11896 21ur-11899 21ur-1190 21ur-11901 21ur-11905 21ur-11908 21ur-11912 21ur-11913 21ur-11914 21ur-11915 21ur-11917 21ur-11920 21ur-11922 21ur-11923 21ur-11924 21ur-11925 21ur-1193 21ur-11938 21ur-11940 21ur-11943 21ur-11949 21ur-11951 21ur-11952
21ur-11957 21ur-11958 21ur-11965 21ur-11966 21ur-11969 21ur-11971 21ur-11973 21ur-11981 21ur-11982 21ur-11987 21ur-11988 21ur-11989 21ur-1199 21ur-11990 21ur-11993 21ur-11994 21ur-11996 21ur-11999 21ur-120 21ur-12001 21ur-12004 21ur-12006 21ur-1201 21ur-12017 21ur-1202
21ur-12024 21ur-12033 21ur-12035 21ur-12037 21ur-12041 21ur-12042 21ur-12043 21ur-12045 21ur-12050 21ur-12051 21ur-12055 21ur-12057 21ur-12061 21ur-12063 21ur-12066 21ur-12068 21ur-12069 21ur-12073 21ur-12077 21ur-12079 21ur-1208 21ur-12080 21ur-12081 21ur-12082 21ur-12083
21ur-12085 21ur-12089 21ur-1209 21ur-12090 21ur-12092 21ur-12096 21ur-12097 21ur-12099 21ur-1210 21ur-12102 21ur-12104 21ur-12111 21ur-12113 21ur-12114 21ur-12115 21ur-12117 21ur-12119 21ur-12120 21ur-12122 21ur-12123 21ur-12124 21ur-12127 21ur-12128 21ur-12129 21ur-1213
21ur-12130 21ur-12132 21ur-12135 21ur-12136 21ur-12137 21ur-12138 21ur-12140 21ur-12142 21ur-12149 21ur-12151 21ur-12155 21ur-12157 21ur-12163 21ur-1217 21ur-12170 21ur-12171 21ur-12172 21ur-12175 21ur-12176 21ur-12178 21ur-1218 21ur-12181 21ur-12184 21ur-12187 21ur-1219
21ur-12192 21ur-12195 21ur-12196 21ur-12198 21ur-12202 21ur-12207 21ur-12208 21ur-12210 21ur-12212 21ur-12214 21ur-12218 21ur-1222 21ur-1223 21ur-12231 21ur-12232 21ur-12238 21ur-12239 21ur-1224 21ur-12248 21ur-1225 21ur-12261 21ur-12263 21ur-1227 21ur-12270 21ur-12274
21ur-12279 21ur-12282 21ur-12287 21ur-12289 21ur-1229 21ur-12294 21ur-12295 21ur-12298 21ur-12299 21ur-123 21ur-12300 21ur-12303 21ur-12307 21ur-12309 21ur-12310 21ur-12311 21ur-12314 21ur-12317 21ur-12319 21ur-12322 21ur-12329 21ur-1233 21ur-12333 21ur-12338 21ur-12342
21ur-12346 21ur-12354 21ur-12355 21ur-12359 21ur-1236 21ur-12363 21ur-12369 21ur-12370 21ur-12372 21ur-12373 21ur-12376 21ur-12377 21ur-12378 21ur-12379 21ur-1238 21ur-12380 21ur-12385 21ur-12386 21ur-12387 21ur-12389 21ur-12390 21ur-12391 21ur-12395 21ur-12397 21ur-12398
21ur-124 21ur-1240 21ur-12409 21ur-12411 21ur-12412 21ur-12417 21ur-12419 21ur-12421 21ur-12423 21ur-12424 21ur-12426 21ur-12427 21ur-12428 21ur-12429 21ur-12430 21ur-12434 21ur-12438 21ur-12439 21ur-12443 21ur-12446 21ur-1245 21ur-12450 21ur-12451 21ur-12453 21ur-12462
21ur-12464 21ur-12468 21ur-12470 21ur-12473 21ur-12474 21ur-12477 21ur-12478 21ur-12484 21ur-12485 21ur-12487 21ur-12488 21ur-1249 21ur-12495 21ur-12496 21ur-125 21ur-12501 21ur-12507 21ur-12513 21ur-12515 21ur-12517 21ur-12520 21ur-12523 21ur-12526 21ur-12527 21ur-12528
21ur-1253 21ur-12531 21ur-12533 21ur-12535 21ur-12537 21ur-12538 21ur-12542 21ur-12543 21ur-12545 21ur-12546 21ur-1255 21ur-12558 21ur-12563 21ur-12564 21ur-12566 21ur-12571 21ur-12574 21ur-12576 21ur-12579 21ur-1258 21ur-12580 21ur-12583 21ur-12584 21ur-12590 21ur-12592
21ur-12601 21ur-12603 21ur-12609 21ur-1261 21ur-12611 21ur-12615 21ur-1262 21ur-12620 21ur-12621 21ur-12622 21ur-12623 21ur-12624 21ur-1263 21ur-12630 21ur-12631 21ur-12633 21ur-12638 21ur-12643 21ur-12648 21ur-12649 21ur-12650 21ur-12654 21ur-12655 21ur-12659 21ur-1266
21ur-12660 21ur-12661 21ur-12662 21ur-12664 21ur-12667 21ur-1267 21ur-12671 21ur-12673 21ur-12676 21ur-12690 21ur-12691 21ur-12692 21ur-12695 21ur-127 21ur-12703 21ur-12704 21ur-12708 21ur-1271 21ur-12711 21ur-12715 21ur-12716 21ur-12723 21ur-12725 21ur-12726 21ur-12727
21ur-1273 21ur-12732 21ur-12734 21ur-12737 21ur-12742 21ur-12743 21ur-12745 21ur-12748 21ur-12749 21ur-1275 21ur-12750 21ur-12755 21ur-12756 21ur-12758 21ur-12759 21ur-1276 21ur-12761 21ur-12763 21ur-12767 21ur-12771 21ur-12777 21ur-12789 21ur-12791 21ur-12795 21ur-12796
21ur-12798 21ur-12799 21ur-128 21ur-12805 21ur-12807 21ur-12808 21ur-12809 21ur-1281 21ur-12813 21ur-12814 21ur-12816 21ur-12817 21ur-12818 21ur-12819 21ur-12822 21ur-12823 21ur-12824 21ur-12826 21ur-12827 21ur-12835 21ur-12836 21ur-12838 21ur-12841 21ur-12846 21ur-1285
21ur-12852 21ur-12854 21ur-12856 21ur-12858 21ur-12859 21ur-12860 21ur-12863 21ur-12867 21ur-1287 21ur-12876 21ur-12878 21ur-12880 21ur-12882 21ur-12883 21ur-12884 21ur-12888 21ur-12891 21ur-12894 21ur-129 21ur-1290 21ur-12901 21ur-12908 21ur-12909 21ur-12910 21ur-12918
21ur-1292 21ur-12924 21ur-1293 21ur-12930 21ur-12934 21ur-12935 21ur-12936 21ur-12939 21ur-12942 21ur-12944 21ur-12945 21ur-12952 21ur-12955 21ur-12957 21ur-12958 21ur-1296 21ur-12967 21ur-1297 21ur-12972 21ur-12974 21ur-12976 21ur-12978 21ur-12983 21ur-12987 21ur-12988
21ur-12991 21ur-12994 21ur-12997 21ur-12998 21ur-13 21ur-13007 21ur-13009 21ur-13010 21ur-13014 21ur-13017 21ur-13022 21ur-13025 21ur-13026 21ur-13029 21ur-1303 21ur-13034 21ur-13036 21ur-13038 21ur-13039 21ur-13042 21ur-13043 21ur-13045 21ur-13048 21ur-13050 21ur-13055
21ur-13056 21ur-1306 21ur-13060 21ur-13063 21ur-13064 21ur-13065 21ur-13067 21ur-13068 21ur-13073 21ur-13078 21ur-13079 21ur-13084 21ur-13087 21ur-13093 21ur-13096 21ur-13098 21ur-13099 21ur-131 21ur-1310 21ur-13100 21ur-13102 21ur-13110 21ur-13113 21ur-13118 21ur-1312
21ur-13124 21ur-13127 21ur-1313 21ur-13132 21ur-13135 21ur-13136 21ur-13138 21ur-13140 21ur-13143 21ur-13149 21ur-1315 21ur-13151 21ur-13152 21ur-13156 21ur-13157 21ur-13159 21ur-13163 21ur-13166 21ur-13167 21ur-13170 21ur-13176 21ur-13184 21ur-1319 21ur-13192 21ur-13197
21ur-13200 21ur-13202 21ur-13203 21ur-13205 21ur-13209 21ur-13211 21ur-1322 21ur-13226 21ur-13227 21ur-13229 21ur-13236 21ur-13238 21ur-1324 21ur-13246 21ur-13249 21ur-1325 21ur-13254 21ur-13256 21ur-1326 21ur-13261 21ur-13264 21ur-13268 21ur-1327 21ur-13272 21ur-13273
21ur-13276 21ur-13278 21ur-13279 21ur-1328 21ur-13281 21ur-13283 21ur-13289 21ur-13294 21ur-13295 21ur-13298 21ur-13299 21ur-13304 21ur-13305 21ur-13308 21ur-13314 21ur-13318 21ur-13322 21ur-13323 21ur-13328 21ur-13329 21ur-1333 21ur-13331 21ur-13334 21ur-13339 21ur-13340
21ur-13345 21ur-13348 21ur-13350 21ur-13352 21ur-13359 21ur-13361 21ur-13362 21ur-1337 21ur-13370 21ur-13371 21ur-13374 21ur-13375 21ur-13376 21ur-13379 21ur-13384 21ur-13386 21ur-1339 21ur-13406 21ur-13409 21ur-13410 21ur-13413 21ur-13415 21ur-13416 21ur-13418 21ur-13419
21ur-13422 21ur-13424 21ur-13427 21ur-13429 21ur-13430 21ur-13431 21ur-13432 21ur-13437 21ur-1344 21ur-13443 21ur-13444 21ur-13451 21ur-13452 21ur-13453 21ur-13454 21ur-13458 21ur-1346 21ur-13461 21ur-13462 21ur-13465 21ur-13466 21ur-13468 21ur-13471 21ur-13473 21ur-13484
21ur-13488 21ur-13489 21ur-1349 21ur-13490 21ur-13491 21ur-13494 21ur-13497 21ur-13499 21ur-135 21ur-1350 21ur-13501 21ur-13503 21ur-13504 21ur-13506 21ur-13511 21ur-13516 21ur-13518 21ur-13521 21ur-13524 21ur-13525 21ur-13526 21ur-13528 21ur-13529 21ur-13532 21ur-1354
21ur-13542 21ur-13549 21ur-13550 21ur-13552 21ur-13562 21ur-13565 21ur-1357 21ur-13571 21ur-13573 21ur-13574 21ur-13582 21ur-13588 21ur-1359 21ur-13593 21ur-13595 21ur-13606 21ur-13609 21ur-1361 21ur-13611 21ur-13613 21ur-13614 21ur-13616 21ur-13617 21ur-1362 21ur-13623
21ur-13625 21ur-13626 21ur-13629 21ur-13633 21ur-13635 21ur-13636 21ur-13637 21ur-13639 21ur-1364 21ur-13647 21ur-1365 21ur-13650 21ur-13651 21ur-13657 21ur-13660 21ur-13668 21ur-13669 21ur-1367 21ur-13670 21ur-13673 21ur-13679 21ur-1368 21ur-13685 21ur-13687 21ur-1369
21ur-13690 21ur-13691 21ur-13693 21ur-13695 21ur-137 21ur-1370 21ur-13707 21ur-1371 21ur-13711 21ur-13712 21ur-13713 21ur-13719 21ur-1372 21ur-13721 21ur-13723 21ur-13725 21ur-13729 21ur-1373 21ur-13730 21ur-13731 21ur-13734 21ur-13736 21ur-13738 21ur-13744 21ur-13746
21ur-13749 21ur-1375 21ur-13750 21ur-13751 21ur-13752 21ur-13753 21ur-13758 21ur-13760 21ur-13762 21ur-13763 21ur-13764 21ur-13765 21ur-13766 21ur-13769 21ur-13770 21ur-13772 21ur-13775 21ur-13778 21ur-1378 21ur-13781 21ur-13788 21ur-1379 21ur-138 21ur-1380 21ur-13801
21ur-13802 21ur-13805 21ur-13806 21ur-13808 21ur-13813 21ur-13814 21ur-13818 21ur-13821 21ur-13822 21ur-13824 21ur-13825 21ur-13833 21ur-13842 21ur-13844 21ur-13847 21ur-1385 21ur-13853 21ur-13857 21ur-13863 21ur-13867 21ur-13868 21ur-13869 21ur-1387 21ur-13872 21ur-1388
21ur-13885 21ur-13886 21ur-13888 21ur-13891 21ur-13892 21ur-13896 21ur-13898 21ur-1390 21ur-13903 21ur-13904 21ur-13908 21ur-13910 21ur-13911 21ur-13912 21ur-13913 21ur-13917 21ur-13922 21ur-13923 21ur-13927 21ur-13928 21ur-1393 21ur-13935 21ur-13936 21ur-13938 21ur-1394
21ur-13940 21ur-13941 21ur-13942 21ur-13946 21ur-1395 21ur-13953 21ur-13954 21ur-13957 21ur-13967 21ur-13969 21ur-13972 21ur-13974 21ur-13978 21ur-13979 21ur-13983 21ur-13986 21ur-13987 21ur-13988 21ur-13989 21ur-1399 21ur-13992 21ur-13996 21ur-13997 21ur-13998 21ur-140
21ur-14000 21ur-14002 21ur-14003 21ur-14012 21ur-14016 21ur-14018 21ur-14023 21ur-14026 21ur-14027 21ur-14028 21ur-1403 21ur-14030 21ur-14031 21ur-14032 21ur-14033 21ur-14034 21ur-1404 21ur-14040 21ur-14045 21ur-14048 21ur-1405 21ur-14050 21ur-14053 21ur-14056 21ur-14061
21ur-14069 21ur-14073 21ur-14078 21ur-14079 21ur-1408 21ur-14080 21ur-14083 21ur-14087 21ur-1409 21ur-14091 21ur-14096 21ur-14098 21ur-14102 21ur-14103 21ur-14104 21ur-14105 21ur-14107 21ur-14113 21ur-14116 21ur-14118 21ur-14119 21ur-14122 21ur-14125 21ur-14128 21ur-14129
21ur-1413 21ur-14130 21ur-14131 21ur-14133 21ur-14141 21ur-14142 21ur-14144 21ur-14148 21ur-1415 21ur-14153 21ur-1416 21ur-14164 21ur-14167 21ur-14169 21ur-14170 21ur-14174 21ur-14178 21ur-14179 21ur-14181 21ur-14183 21ur-14185 21ur-14187 21ur-14189 21ur-1419 21ur-14196
21ur-142 21ur-14200 21ur-14204 21ur-14205 21ur-14206 21ur-14207 21ur-14208 21ur-14210 21ur-14213 21ur-14215 21ur-14219 21ur-1422 21ur-14224 21ur-14227 21ur-14229 21ur-14230 21ur-14237 21ur-1424 21ur-14240 21ur-14241 21ur-14248 21ur-14263 21ur-14264 21ur-14275 21ur-14276
21ur-14280 21ur-14287 21ur-1429 21ur-14293 21ur-14295 21ur-14296 21ur-14299 21ur-14301 21ur-14303 21ur-14308 21ur-14311 21ur-14312 21ur-14317 21ur-14318 21ur-1432 21ur-14326 21ur-14329 21ur-1433 21ur-14331 21ur-14334 21ur-14335 21ur-14338 21ur-14339 21ur-1434 21ur-14340
21ur-14344 21ur-14347 21ur-14350 21ur-14352 21ur-14364 21ur-14365 21ur-14366 21ur-14369 21ur-1437 21ur-14370 21ur-14372 21ur-14379 21ur-1438 21ur-14386 21ur-14387 21ur-14388 21ur-14390 21ur-14392 21ur-14394 21ur-14395 21ur-14397 21ur-14398 21ur-14404 21ur-14406 21ur-14407
21ur-14408 21ur-14410 21ur-14411 21ur-14415 21ur-1442 21ur-14421 21ur-14422 21ur-14427 21ur-1443 21ur-14431 21ur-14433 21ur-14435 21ur-1444 21ur-14441 21ur-14442 21ur-14444 21ur-14445 21ur-14448 21ur-1445 21ur-14452 21ur-14456 21ur-14460 21ur-14462 21ur-14464 21ur-14467
21ur-14468 21ur-14473 21ur-14475 21ur-14477 21ur-1448 21ur-14483 21ur-14485 21ur-14487 21ur-1449 21ur-14491 21ur-14492 21ur-14493 21ur-14496 21ur-1450 21ur-14500 21ur-14503 21ur-14506 21ur-14507 21ur-14510 21ur-14511 21ur-14513 21ur-14514 21ur-14522 21ur-14523 21ur-14524
21ur-14530 21ur-14533 21ur-14536 21ur-1454 21ur-14541 21ur-14543 21ur-14544 21ur-14545 21ur-14546 21ur-14549 21ur-1455 21ur-14556 21ur-14559 21ur-14562 21ur-14563 21ur-14564 21ur-14567 21ur-14568 21ur-14571 21ur-14572 21ur-14577 21ur-14578 21ur-1458 21ur-14588 21ur-14589
21ur-1459 21ur-14593 21ur-1460 21ur-14600 21ur-14601 21ur-14602 21ur-14605 21ur-14606 21ur-14607 21ur-14609 21ur-14610 21ur-14612 21ur-14613 21ur-14614 21ur-14615 21ur-14616 21ur-14618 21ur-14619 21ur-1462 21ur-14621 21ur-14623 21ur-14627 21ur-14630 21ur-14631 21ur-14632
21ur-14636 21ur-14638 21ur-1464 21ur-14641 21ur-14643 21ur-14648 21ur-1465 21ur-14651 21ur-14655 21ur-14660 21ur-14662 21ur-14665 21ur-14669 21ur-14674 21ur-14675 21ur-14676 21ur-14678 21ur-1468 21ur-14684 21ur-14690 21ur-14695 21ur-147 21ur-14701 21ur-14704 21ur-14709
21ur-1471 21ur-14711 21ur-14714 21ur-14718 21ur-1472 21ur-14722 21ur-14724 21ur-1473 21ur-14734 21ur-1474 21ur-14740 21ur-14746 21ur-14749 21ur-1475 21ur-14751 21ur-14754 21ur-1476 21ur-14774 21ur-14784 21ur-14798 21ur-14800 21ur-14806 21ur-14809 21ur-14811 21ur-14813
21ur-14814 21ur-14815 21ur-14816 21ur-1483 21ur-14831 21ur-14834 21ur-14835 21ur-14841 21ur-14848 21ur-14853 21ur-14855 21ur-14858 21ur-1486 21ur-14861 21ur-14867 21ur-14869 21ur-14870 21ur-14876 21ur-14879 21ur-14880 21ur-14882 21ur-14884 21ur-14886 21ur-14893 21ur-14894
21ur-14898 21ur-149 21ur-1490 21ur-14901 21ur-14907 21ur-14913 21ur-1492 21ur-14921 21ur-14929 21ur-1493 21ur-14930 21ur-14939 21ur-14942 21ur-14943 21ur-14944 21ur-14949 21ur-1495 21ur-14951 21ur-14952 21ur-14953 21ur-1496 21ur-14962 21ur-14963 21ur-14964 21ur-14965
21ur-14966 21ur-14968 21ur-1497 21ur-14971 21ur-14973 21ur-1498 21ur-14981 21ur-14988 21ur-1499 21ur-14993 21ur-14994 21ur-14996 21ur-14998 21ur-150 21ur-1500 21ur-15002 21ur-15008 21ur-15012 21ur-15015 21ur-15018 21ur-15024 21ur-15025 21ur-15028 21ur-15038 21ur-15039
21ur-1504 21ur-15041 21ur-15044 21ur-15045 21ur-1506 21ur-15060 21ur-15069 21ur-15072 21ur-15074 21ur-15075 21ur-15076 21ur-1508 21ur-15084 21ur-15086 21ur-15087 21ur-1509 21ur-15092 21ur-15095 21ur-15099 21ur-151 21ur-15105 21ur-15106 21ur-15109 21ur-1511 21ur-15112
21ur-15117 21ur-15119 21ur-15126 21ur-1513 21ur-15130 21ur-15135 21ur-15137 21ur-1514 21ur-15147 21ur-1515 21ur-15157 21ur-15160 21ur-15163 21ur-15166 21ur-15169 21ur-15171 21ur-15172 21ur-15174 21ur-15175 21ur-15177 21ur-15182 21ur-15183 21ur-15184 21ur-15189 21ur-1519
21ur-15191 21ur-15192 21ur-15193 21ur-15197 21ur-15198 21ur-15204 21ur-15205 21ur-15206 21ur-15207 21ur-15210 21ur-15211 21ur-1522 21ur-15220 21ur-15222 21ur-15224 21ur-15228 21ur-1523 21ur-15230 21ur-15234 21ur-15236 21ur-15237 21ur-1524 21ur-15241 21ur-15245 21ur-1525
21ur-15257 21ur-15262 21ur-15265 21ur-15273 21ur-15275 21ur-15286 21ur-15287 21ur-15288 21ur-1529 21ur-15296 21ur-15297 21ur-153 21ur-15308 21ur-1531 21ur-15311 21ur-15316 21ur-15318 21ur-1532 21ur-15322 21ur-15325 21ur-15326 21ur-1533 21ur-15330 21ur-15332 21ur-15333
21ur-15337 21ur-15346 21ur-15347 21ur-15349 21ur-1535 21ur-15350 21ur-15351 21ur-15353 21ur-15357 21ur-15360 21ur-15366 21ur-15368 21ur-1537 21ur-15371 21ur-15376 21ur-15378 21ur-15381 21ur-15393 21ur-15395 21ur-15399 21ur-1540 21ur-15403 21ur-15409 21ur-15411 21ur-15413
21ur-15414 21ur-15415 21ur-15417 21ur-15419 21ur-1542 21ur-15422 21ur-15427 21ur-15429 21ur-1543 21ur-15435 21ur-15439 21ur-15442 21ur-15443 21ur-15445 21ur-15447 21ur-15448 21ur-1545 21ur-15450 21ur-15451 21ur-15453 21ur-15456 21ur-15458 21ur-15459 21ur-1546 21ur-15465
21ur-15466 21ur-15468 21ur-15469 21ur-1547 21ur-15470 21ur-15471 21ur-15477 21ur-1548 21ur-15480 21ur-15481 21ur-15482 21ur-15486 21ur-15488 21ur-1549 21ur-15492 21ur-15493 21ur-15495 21ur-15498 21ur-15503 21ur-15506 21ur-15509 21ur-15512 21ur-15515 21ur-15520 21ur-15521
21ur-15522 21ur-15528 21ur-1554 21ur-15543 21ur-15549 21ur-15558 21ur-15571 21ur-15572 21ur-15573 21ur-15574 21ur-15577 21ur-15581 21ur-15582 21ur-15588 21ur-1559 21ur-15593 21ur-15595 21ur-15598 21ur-156 21ur-1560 21ur-15603 21ur-15609 21ur-15612 21ur-15616 21ur-15619
21ur-15626 21ur-15627 21ur-1563 21ur-15632 21ur-15635 21ur-15637 21ur-15640 21ur-15646 21ur-1565 21ur-15651 21ur-15654 21ur-15655 21ur-15657 21ur-15658 21ur-1566 21ur-15662 21ur-15664 21ur-15665 21ur-15666 21ur-15667 21ur-15668 21ur-15670 21ur-15671 21ur-15675 21ur-15676
21ur-15678 21ur-1568 21ur-15680 21ur-15683 21ur-15684 21ur-15685 21ur-15686 21ur-15688 21ur-1569 21ur-15692 21ur-15699 21ur-157 21ur-15700 21ur-15701 21ur-1575 21ur-1577 21ur-1578 21ur-1579 21ur-1581 21ur-1582 21ur-1584 21ur-1586 21ur-1589 21ur-1590 21ur-16
21ur-1600 21ur-1605 21ur-1607 21ur-161 21ur-1615 21ur-1616 21ur-1618 21ur-162 21ur-1620 21ur-1621 21ur-1622 21ur-1625 21ur-1627 21ur-163 21ur-1630 21ur-1631 21ur-1632 21ur-1636 21ur-1639 21ur-1641 21ur-1642 21ur-1645 21ur-1647 21ur-1653 21ur-1654
21ur-1656 21ur-1659 21ur-166 21ur-1660 21ur-1661 21ur-1665 21ur-1666 21ur-1667 21ur-1669 21ur-167 21ur-1673 21ur-1675 21ur-1677 21ur-1680 21ur-1681 21ur-1683 21ur-1684 21ur-1685 21ur-1687 21ur-1689 21ur-169 21ur-1690 21ur-1691 21ur-1693 21ur-1695
21ur-1697 21ur-1698 21ur-1699 21ur-17 21ur-1702 21ur-1703 21ur-1704 21ur-1706 21ur-1708 21ur-1709 21ur-171 21ur-1710 21ur-1711 21ur-1714 21ur-1716 21ur-1717 21ur-1720 21ur-1721 21ur-1724 21ur-1725 21ur-1726 21ur-1727 21ur-1729 21ur-173 21ur-1730
21ur-1732 21ur-1733 21ur-1734 21ur-1737 21ur-1739 21ur-1740 21ur-1742 21ur-1743 21ur-1744 21ur-1748 21ur-1751 21ur-1752 21ur-1756 21ur-1759 21ur-1762 21ur-1763 21ur-1767 21ur-1768 21ur-1769 21ur-1770 21ur-1772 21ur-1773 21ur-1775 21ur-1777 21ur-1778
21ur-1780 21ur-1782 21ur-1784 21ur-1787 21ur-1788 21ur-1795 21ur-1796 21ur-1797 21ur-1798 21ur-18 21ur-1800 21ur-1805 21ur-1807 21ur-1814 21ur-1815 21ur-182 21ur-1820 21ur-1822 21ur-1827 21ur-1831 21ur-1833 21ur-1834 21ur-1835 21ur-1838 21ur-1839
21ur-1844 21ur-1848 21ur-1849 21ur-1852 21ur-1853 21ur-186 21ur-1866 21ur-1867 21ur-1870 21ur-1871 21ur-1872 21ur-1873 21ur-1874 21ur-1875 21ur-1876 21ur-1877 21ur-1878 21ur-188 21ur-1881 21ur-1882 21ur-1884 21ur-1885 21ur-1886 21ur-1887 21ur-1888
21ur-1892 21ur-1893 21ur-1894 21ur-1895 21ur-1896 21ur-1897 21ur-190 21ur-1902 21ur-1904 21ur-1905 21ur-1907 21ur-1908 21ur-1909 21ur-1913 21ur-1914 21ur-1918 21ur-1919 21ur-1922 21ur-1924 21ur-1927 21ur-1933 21ur-1935 21ur-1936 21ur-1937 21ur-1938
21ur-1939 21ur-194 21ur-1942 21ur-1943 21ur-1944 21ur-1945 21ur-1952 21ur-1958 21ur-1960 21ur-1962 21ur-1965 21ur-1967 21ur-1968 21ur-1969 21ur-197 21ur-1970 21ur-1975 21ur-1976 21ur-1978 21ur-1980 21ur-1982 21ur-1984 21ur-1986 21ur-1988 21ur-1989
21ur-199 21ur-1991 21ur-1995 21ur-1998 21ur-2 21ur-20 21ur-2002 21ur-2004 21ur-2005 21ur-2014 21ur-2015 21ur-202 21ur-2023 21ur-2025 21ur-2026 21ur-2027 21ur-2028 21ur-2029 21ur-2032 21ur-2033 21ur-2034 21ur-2035 21ur-2039 21ur-2040 21ur-2042
21ur-2043 21ur-2045 21ur-2046 21ur-2049 21ur-2050 21ur-2052 21ur-2053 21ur-2054 21ur-2059 21ur-2061 21ur-2062 21ur-2063 21ur-2066 21ur-2070 21ur-2072 21ur-2077 21ur-2080 21ur-2084 21ur-2085 21ur-2086 21ur-2088 21ur-2089 21ur-2092 21ur-2093 21ur-2094
21ur-2098 21ur-2101 21ur-2103 21ur-2104 21ur-2106 21ur-2107 21ur-2109 21ur-211 21ur-2110 21ur-2117 21ur-2118 21ur-212 21ur-2120 21ur-2124 21ur-2126 21ur-2131 21ur-2134 21ur-2137 21ur-2139 21ur-214 21ur-2141 21ur-2143 21ur-2144 21ur-2145 21ur-2147
21ur-2148 21ur-2149 21ur-2150 21ur-2151 21ur-2152 21ur-2154 21ur-2155 21ur-216 21ur-2160 21ur-2161 21ur-2164 21ur-2165 21ur-2167 21ur-2168 21ur-2169 21ur-217 21ur-2171 21ur-2174 21ur-2177 21ur-2180 21ur-2183 21ur-2185 21ur-2186 21ur-2187 21ur-2188
